# proteasome activator complex

Organism: Rattus norvegicus
Source: Gene Ontology annotations
Aspect: cellular component
Evidence codes: IEA electronic annotation

A multisubunit complex that activates the hydrolysis of small nonubiquitinated peptides by binding to the proteasome core complex.

Genes annotated directly: part of, IEA (4):
LOC100362709, Psme1, Psme2, Psme3

Identifier: GO:0008537
Parent terms: is a protein-containing complex; part of proteasome accessory complex
